Organism: Homo sapiens
Source: TargetScanHuman 8.0
Method: default predictions from seed matches in 3' UTRs; a lower score predicts stronger repression

Cumulative weighted context++ score -0.4 or lower (3):
ELFN1, BNIP3, SSUH2

Score from -0.4 to -0.2 (33):
- ADORA1 (adenosine A1 receptor)
- AKAP5 (A-kinase anchoring protein 5)
- ATP5PB (ATP synthase peripheral stalk-membrane subunit b)
- C21orf91 (chromosome 21 open reading frame 91)
- CACNB4 (calcium voltage-gated channel auxiliary subunit beta 4)
- CAMLG (calcium modulating ligand)
- CDH2 (cadherin 2)
- CTDP1 (CTD phosphatase 1)
- DUSP1 (dual specificity phosphatase 1)
- DUSP13B (dual specificity phosphatase 13B)
- EIF4G2 (eukaryotic translation initiation factor 4 gamma 2)
- FBXL5 (F-box and leucine rich repeat protein 5)
- GRID2 (glutamate ionotropic receptor delta type subunit 2)
- GTF2I (general transcription factor IIi)
- HNRNPA1 (heterogeneous nuclear ribonucleoprotein A1)
- HNRNPH3 (heterogeneous nuclear ribonucleoprotein H3)
- HNRNPUL1 (heterogeneous nuclear ribonucleoprotein U like 1)
- LRIG2 (leucine rich repeats and immunoglobulin like domains 2)
- MMP19 (matrix metallopeptidase 19)
- NFATC2IP (nuclear factor of activated T cells 2 interacting protein)
- NRF1 (nuclear respiratory factor 1)
- NUDT4 (nudix hydrolase 4)
- NUDT5 (nudix hydrolase 5)
- PDS5A (PDS5 cohesin associated factor A)
- PXDC1 (PX domain containing 1)
- RAB21 (RAB21, member RAS oncogene family)
- RYBP (RING1 and YY1 binding protein)
- SCD5 (stearoyl-CoA desaturase 5)
- SF3B3 (splicing factor 3b subunit 3)
- SP2 (Sp2 transcription factor)
- SPRY4 (sprouty RTK signaling antagonist 4)
- VAMP1 (vesicle associated membrane protein 1)
- WNT7A (Wnt family member 7A)

Score weaker than -0.2, or not scored (87):
CASP10, LNX1, FAM204A, SRSF10, CATSPERG, IL17RB, APOLD1, KDM6A, HIPK2, RP11-210M15.2, CAMKK2, SSR3, SLC30A6, CCDC85C, SLC6A4, VPS53, UBE2R2, KLF7, SP1, TGFBR2, CD200, PSMD12, MIB1, ABRAXAS2, UBE2W,
CYLD, RP11-315D16.2, EBF2, RAB3C, KLHL3, ZFAND5, MYPN, CLIP2, TLE2, MAP2K1, AGO1, SLC25A29, KIAA1549L, RAPGEF2, SHANK2, RP11-644F5.10, MAML3, EPC1, NAV3, CALML4, MOSMO, PREX1, PPTC7, FNIP1, MPHOSPH8,
PLA2G15, USP49, GNAZ, NFE2L3, WNT10B, NPFFR1, YAF2, CLEC11A, ATP2B4, CLCN5, LRP12, FRMD4A, SEMA3A, MAML2, PREX2, RORB, CAMSAP1, CPT1A, CCNT1, ANTXR2, CSNK1G1, FBXL3, STIM2, PUM1, KPNA2,
RANBP2, RAB10, ASB14, POU4F1, ZNRF3, MFRP, FZD4, HMGN3, RUNX1T1, LRRC59, ERBB4, ZDHHC3

microRNA family: miR-411-5p.1 (seed AGUAGAC)
Members: hsa-miR-411-5p.1 UAGUAGACCGUAUAGCGUACG
